hereditary spastic paraplegia 28
Rattus norvegicus, Rat Genome Database disease ontology annotations

A hereditary spastic paraplegia that has material basis in mutation in the DDHD1 gene on chromosome 14q22.

Identifier: DOID:0110779
Synonyms: autosomal recessive spastic paraplegia 28; autosomal recessive spastic paraplegia type 28; SPG28
Parent terms: is a autosomal recessive disease; is a hereditary spastic paraplegia
Evidence codes: ISO sequence orthology

Genes annotated directly (1):
- Ddhd1 (DDHD domain containing 1): ISO from CTD; ISO from OMIM; ISO from ClinVar PMID:17576681
